Organism: Homo sapiens
Source: KEA3, prePPI library
Content: binding partners predicted by PrePPI

Interacting proteins (379):
CHUK, YWHAB, ERBB2, MLYCD, SCAP, MAP3K3, RYK, MAP2K6, MAST4, RAD23B, BNIP3L, CEP57, DGKZ, PDGFRB, PHKG2, RPS6KB1, HSPA5, TRAK2, BCL2L1, NEB, CRKL, ARAF, MAP2K4, SGK3, LRRK2,
INSR, AR, MXI1, CAV3, PRKAB2, RET, CSNK1A1, RASA1, GNAQ, CDC42BPA, CCND3, PIK3R2, GSK3A, BARD1, LATS1, HIPK2, MAP2K3, SH2D3C, IRAK1, SRCIN1, MAP3K1, JAK2, ACOX1, TGFBR2, NOTCH2,
MAP2K7, MAPKAPK2, ULK2, CCHCR1, SFN, MAP3K20, MAP3K21, ADRB2, MAP2K5, ELAVL1, IL1B, LATS2, EMD, ERBB3, DDR2, PRKAB1, PEX13, NRBP2, PIK3C2A, RB1CC1, VCP, EIF2AK3, CSNK1E, MAP3K4, GRB2,
XPO7, DUSP10, SMG5, ROR2, RIPK2, ESR1, LYN, AURKA, TAP2, PRKCE, EGFR, RIPK1, NRK, PRKCB, GRK2, CAMK2A, ACVR1, PDPK1, MAP4K1, TGFB1, MINK1, MAP3K13, BRAF, TESK1, RANBP2,
ACSL1, CCNG1, IRS1, PSMD10, TRAF4, STK38, CSNK2A3, RAF1, PRKCI, XPO6, IKBKB, BMX, SIRT1, NCF1, CFLAR, MAP3K2, PAK2, STRADA, PRKG1, NFKBIL1, PIM1, MAPK10, PRKAA2, EZR, PIK3R1,
PKN1, PTEN, NEK6, PIK3CA, SHC1, STAT5A, BBS2, MAPK8, PPP1R12A, PPARGC1A, DMPK, CCND2, NUP214, NFKB1, MAPK6, MAPK8IP1, KDR, SRPK1, MAP2K2, SMURF1, NUP42, NFKBIE, GSK3B, HNRNPA1, OXSR1,
EPHA4, SNCA, CDK8, C1QTNF2, NFKBIA, PRKD1, RPS6KA1, SH2D3A, CDKL2, MAP3K10, LIMK1, CDK9, AKT1, ITK, EHHADH, ANK1, PRKAG2, PLK1, SOCS2, CAB39, ZEB2, KIT, PTK2B, PIK3CB, CTNNB1,
SOCS3, ULK1, NR1H3, PRKACA, ALK, MAPK8IP2, MAP3K7, RPS6KC1, ITCH, FN1, CUL3, MAP3K6, MAPK9, CDK1, PRKAG1, PIM3, SRC, PRKACG, CAMK1, CAB39L, FLT1, NEDD4, YWHAQ, PRKCQ, SYK,
PDK2, STAT3, SRMS, IGF1R, BMPR2, MKNK1, PEX7, CSNK2A1, PTK2, PDP2, PRKAR1B, TRAF2, NCK2, ARPP19, XIAP, PI4KB, PIK3R4, DCLK1, GRK5, ROCK2, LAMB1, HIPK3, TLK1, EIF2AK1, CDK5,
OCRL, FABP1, TBCK, YWHAH, LEF1, RB1, GLE1, CCNA2, SQSTM1, MARK3, BMPR1A, NPM1, YWHAE, NEK9, CAV1, MAP4K5, CAMKK1, HDAC3, TXN, THOC3, KALRN, SMAD3, TAOK1, PRKAR2B, MAP3K9,
STK11, TAOK3, PIK3C3, ERBB4, UACA, THOC7, MEN1, MKNK2, RBL2, TRIM28, NUDT4, TRAF6, BCAP31, MAP3K11, TCF7L2, ROCK1, GNAI2, MAP3K12, PRKAA1, APP, RHOA, PTPN11, MAPRE1, SLC25A20, BRCA1,
WDTC1, PRKCZ, NUAK2, PRKCD, HADHB, PAK4, PRKACB, NUP133, PPARA, AIDA, ILK, PDHX, FGFR1, AXIN1, AKT2, TP53, MAP4K3, UHMK1, PXK, ADIPOR1, CASP3, PRKAR1A, MTOR, SRSF10, BAG3,
TGFBR1, DUSP16, PAK1, ATXN1, MYLK, MAPKAPK5, NR1H2, TNIK, STAT5B, GRK4, RPS6KA3, CAMKK2, VRK3, GRK1, MAPK8IP3, MAPK1, PHKG1, CDK2, NEK3, DAPK1, ACADL, HSPA9, TERF1, CRAT, PRKCA,
JAK1, DAXX, MAPKBP1, PIK3CG, HDAC1, TAOK2, KHDRBS1, SPTA1, SRPK2, ETFDH, PRKAR2A, RPS6KA2, RAC1, PRKD3, MAP2K1, MARK2, STK25, YWHAG, NCOR1, CCND1, EIF2AK2, TAB2, STK4, PPARG, IRS2,
EP300, MAP4K2, STK3, RHOQ, MAP3K5, YWHAZ, COPB1, CPT2, FYN, BMPR1B, RBL1, MALT1, VAV3, RAN, VAV2, APOA5, ATM, CDKN2A, NOTCH1, STAT1, ACACB, RIOK3, CHEK1, TRIB3, TRIB1,
CALR, TEC, TSC1, PLS3

Kinase: STRADB (STE20 related adaptor beta)
